microRNA set: mir-139
Organism: Rattus norvegicus
Source: miEAA, miRBase Family precursor

microRNAs (1):
rno-mir-139
